protein lysine deacetylase activity (GO:0033558)
Mus musculus, miEAA, GO Annotations indirect mature

microRNAs (33):
- mmu-miR-7b-5p
- mmu-miR-7a-5p
- mmu-miR-140-5p
- mmu-miR-199a-5p
- mmu-miR-22-3p
- mmu-miR-5129-5p
- mmu-miR-133a-3p
- mmu-miR-217-5p
- mmu-miR-29c-3p
- mmu-miR-705
- mmu-miR-1192
- mmu-miR-9-5p
- mmu-miR-195a-5p
- mmu-miR-146b-5p
- mmu-miR-758-3p
- mmu-miR-2861
- mmu-miR-138-5p
- mmu-miR-204-5p
- mmu-miR-1a-3p
- mmu-miR-340-5p
- mmu-miR-34a-5p
- mmu-miR-29a-3p
- mmu-miR-17-5p
- mmu-miR-362-5p
- mmu-miR-495-3p
- mmu-miR-384-3p
- mmu-miR-10a-5p
- mmu-miR-206-3p
- mmu-miR-155-5p
- mmu-miR-200a-3p
- mmu-miR-324-3p
- mmu-miR-29b-3p
- mmu-miR-301b-3p
